GO term: protein-glutamine N-methyltransferase activity
Species: Escherichia coli K-12
Database: Gene Ontology annotations
Description: Catalysis of the reaction: L-glutaminyl-[protein] + S-adenosyl-L-methionine = N(5)-methyl-L-glutaminyl-[protein] + S-adenosyl-L-homocysteine + H+.
Identifier: GO:0036009
Synonyms: protein glutamine N-methylase activity; protein glutamine N-methyltransferase activity
Parent terms: is a N-methyltransferase activity; is a protein methyltransferase activity; is a S-adenosylmethionine-dependent methyltransferase activity
Child terms with annotated genes: peptide chain release factor N(5)-glutamine methyltransferase activity (1)
Aspect: molecular function
Evidence codes: IBA biological aspect of ancestor; IDA direct assay; IEA electronic annotation

Genes annotated directly (2):
- prmB (ribosomal protein L3 N(5)-glutamine methyltransferase): enables, IDA PMID:11847124; IDA PMID:331083; IEA; IBA
- prmC (protein-(glutamine-N(5)) methyltransferase): enables, IDA PMID:11805295; IDA PMID:11847124; IBA; IEA
